Gene list: regulation of acrosome reaction (GO:0060046)
Species: Danio rerio
Database: FishEnrichr library GO Biological Process 2018
Set type: genes annotated to a Gene Ontology biological process

Genes (9):
si:ch211-14a17, si:ch211-67f13, zp3, zp3a.1, zp3b, zp3c, zp3d, zp3e, zpcx
